Set: macromolecule methylation
Species: Homo sapiens
Database: Harmonizome dataset GO Biological Process Annotations 2015
Description: The covalent attachment of a methyl residue to one or more monomeric units in a polypeptide, polynucleotide, polysaccharide, or other biological macromolecule. (Gene Ontology, GO_0043414)
Link: http://amigo.geneontology.org/amigo/term/GO:0043414
Set type: biological process

Genes (175):
ALKBH8, ARID4A, ARID4B, ASH1L, ASH2L, ASZ1, ATF7IP, ATRX, BAZ2A, BCDIN3D, BHMT, BTG2, CAMKMT, CARM1, CHD5, CMTR1, CMTR2, COPRS, CTCF, CTCFL, CTR9, CXXC1, DIMT1, DMAP1, DNAAF10,
DNMT1, DNMT3A, DNMT3B, DNMT3L, DOT1L, DPY30, EED, EEF2KMT, EHMT1, EHMT2, EMG1, ETF1, ETFBKMT, EZH1, EZH2, FBL, FBXO11, FKBP6, FOS, FTSJ1, FTSJ3, GATAD2A, GNAS, GSPT1, HEMK1,
HEMK2, HENMT1, ICMT, IRF4, KDM1B, KDM3A, KDM6A, KMT2A, KMT2B, KMT2C, KMT2D, KMT2E, KMT5A, KMT5B, KMT5C, LCMT1, MAEL, MECP2, MEN1, MEPCE, METTL1, METTL14, METTL15, METTL16, METTL18,
METTL21A, METTL21C, METTL25B, METTL2A, METTL2B, METTL3, MGMT, MRM1, MRM2, MRM3, MTA2, MTRR, NSD1, NSD2, NSD3, NSUN2, NSUN4, NTMT1, NTMT2, OGT, PAXIP1, PCMT1, PCMTD1, PCMTD2, PICK1,
PIWIL2, PIWIL4, PLD6, PRDM14, PRDM2, PRDM5, PRDM6, PRDM7, PRDM8, PRDM9, PRMT1, PRMT2, PRMT3, PRMT5, PRMT6, PRMT7, PRMT8, PRMT9, RAB3B, RAB3D, RAB6A, RBBP5, RNMT, RTF1, SAMTOR,
SATB1, SETD1A, SETD1B, SETD2, SETD3, SETD6, SETD7, SETDB1, SETDB2, SETMAR, SKIC8, SMARCA4, SMYD1, SMYD2, SMYD3, SNRPD3, SUV39H1, SUV39H2, SUZ12, TARBP1, TDRD1, TDRD12, TDRD5, TDRD9, TDRKH,
TET2, TET3, TFB1M, TFB2M, TGS1, TRDMT1, TRIM28, TRMT1, TRMT10A, TRMT112, TRMT13, TRMT1L, TRMT2A, TRMT2B, TRMT5, TRMT61A, TRMT61B, UHRF1, VCPKMT, WDR4, WDR5, WDR82, WTAP, ZFP57, ZNF335
